18667080-TableS2
Homo sapiens, Enrichr library GeneSigDB

Study: PMID:18667080
Set type: gene signatures transcribed from tables of published papers
Resource: https://pubmed.ncbi.nlm.nih.gov/22110038/

Genes (791):
SEC14L1, UTP18, TTC3, HLA-C, SNRK, TOMM20, NAA35, ENPP1, BTF3, ACTR2, CCT5, MT1H, PEX16, KLHL24, MYCBP, NPY1R, MICAL2, PTP4A2, ATP5PO, RAB2A, PPP2R3C, RP11-79D8.2, WIF1, RPA2, HOXB5,
CLEC2B, DNAJC2, SSBP3, GRB10, FAM174B, EFEMP1, UNC50, TRAPPC4, PGK1, MLLT11, ARCN1, PSMA2, PLA2G4B, HDDC2, ANXA3, TXN, RAB14, PHF8, COL4A1, HBA1, HNRNPD, VWA8, NEBL, ELF5, ISG20L2,
SPC25, SOX9, RASSF9, ARID4B, MCM4, ETS2, NIPA2, MACROH2A1, ERAP2, SUMO1, PLPP3, CASP6, EMC7, ANP32A, CKMT1A, MAGI1, SERBP1, PSMG1, USP12, RP11-35N6.1, PPP1R7, C2CD3, MSH6, HNRNPM, AC012379.1,
RRAGD, UBR7, TMEM47, AMZ2, DNM1L, ZBTB20, PEX13, APP, SEMA5A, EIF2S2P4, ABAT, THADA, IGFBP5, PRIM1, HEPH, WIPI1, NUP107, RAB31, CASP1, VDAC1, GNRHR, J01415.29, NASP, PSMD14, ZIM2,
LDHB, SGSM2, ENSA, IL1R2, AKR1C2, ENPP2, OLFM4, JRKL, METAP2, AAK1, LIMCH1, SH3BP5, ZNF710, MID1, GPD1L, FBL, ARPC3, EIF1AY, DNAJA2, RCHY1, IL20RB, SPRR1B, VAMP8, PSMA6, PEX2,
MTF2, ITGB1BP1, ITGA10, NOVA1, PSMA5, FZD1, M6PR, SQOR, CRK, NDUFS1, GULP1, LAPTM4B, PPP2R5C, UBE2V1, MIPEP, SERPINB7, SRPK1, ACAT2, CENPU, COX6B1, UQCRC2, RP11-204C16.4, CDCA4, AP2M1, RPS20,
RACGAP1, NFKBIA, COL14A1, ESRRG, ASS1, CENPA, EXOSC7, AC008074.1, CEP192, ECT2, TNFSF10, MRPL11, ACSBG1, LTBP1, CDO1, PCSK2, PSEN1, SRSF7, NAA15, GNB1, CNIH4, BCKDHB, PSMB6, PSPH, SECISBP2L,
COL17A1, HSPA14, ADORA2B, HIBCH, AC006146.1, CXCL14, TM2D1, ADIPOQ, NMI, POGLUT1, KLHL7, PSMA3, DZANK1, PTTG1, EDF1, FLG, ZNG1B, TYRP1, ITM2A, BCLAF1, EZH2, AC092037.2, NFIB, SNW1, VPS33B,
ARHGEF2, CA2, TARS1, SRSF10, SLC24A2, ENGASE, ARHGEF7, AMMECR1, ADGRG2, NAV2, COQ2, ADSL, PSME1, MCM2, PSMA1, RP11-848D3.1, MSH3, ERMAP, IL18, ADGRL2, SOWAHC, PTGER3, CDH11, FGF9, SYDE1,
SIRT3, EIF2S1, GPRASP1, SAT1, ZWINT, CBR3, ANXA8, SKP2, SNORA66, PRPF4, SMARCA2, NUDT9, ARPC2, SRSF3, EEF1E1, ART3, VSNL1, TMEM14DP, SCAMP1, REEP1, LUC7L3, TUG1, SYN2, CTDSPL, CKAP2,
NUDT15, NDUFA8, POLR3C, USP14, RP11-738E22.2, KIF14, TNPO1, BCL2L13, MAPK13, RBM25, PSIP1, ECPAS, TFDP1, ATP5F1C, NRBF2, RPN2, SERPINE2, PAPSS1, TCEAL2, RPS16, SLC6A14, CXCL8, RP4-788L13.1, STAT3, TM2D3,
CCT3, IGFBP3, KPNA2, CDKN3, ZWILCH, RRAGC, AL161668.3, DPYSL2, COL1A2, GSTM3, NEDD9, GCLC, SLC26A10P, AKTIP, ATP6V1H, ITGB3BP, SHCBP1, TAF1D, KDM4C, RPL39L, TEX10, VCAN, SMC4, ARHGAP19, CTB-33G10.1,
WNT4, PRDX2, RUNX3, AMD1, TAF5, EXPH5, TIMM8A, WAPL, PCNA, TUBB3, ZSCAN2-AS1, TNS1, NFATC1, MRM3, GLDC, PRDX1, CEP55, DERL2, PLPP1, RANP1, FST, TCF7L2, CELF2, HLA-E, MT1X,
CYB5R1, TPM1, PSMD6, PSMA7, CDYL, BRS3, OPHN1, PRPF18, CASQ1, ATP6AP2, ZCCHC24, COPS4, HNMT, MNMIP1, LAMA4, TLCD3A, FBXW7, LTA4H, LRRC59, ZNF677, DCN, CA12, FYN, CCPG1, MRPL13,
ODR4, RMND1, MAL, ALDH3A2, FOXC1, CDC42EP3, TSG101, EIF5B, CD200, DLX4, LGALS7B, H2AZ2, CRIM1, DYNLT1, IMPACT, RARS1, NIT2, SUMO2P1, TUBA1A, ATP2C2, CCNB2, GNL3, EIF4E2, CEP350, ZNF280A,
CYP1B1, EPRS1, NDUFB5, DDX3Y, HDAC9, MCUB, PLSCR1, NIP7, HSDL2, TMEM70, ACKR3, POGK, PDZRN3, AGA, HLA-B, PIGF, SNORD14, CERS6, AXL, TMEM126B, NHP2, MDH1, HARS1, RUNX1, ZNF573,
SSBP1, ASAH1, CENPN, SOX4, FBXO11, NGRN, Y_RNA, PSMD1, RPL37A, PDCL3, ESD, SIVA1, GYG2, ADK, CTSB, AAGAB, TP53AIP1, CDKN1C, CEBPZ, MTCH2, TOX, POLE2, NUSAP1, WFS1, FAXDC2,
DLGAP5, PARP2, CYP11B1, CENPS, AHCYL1, KIF15, UQCR10, PYGL, SMAD1, CDKN2C, FILIP1L, GPM6B, NPEPPS, YWHAQ, PSMB10, MFSD1, FAS, ACTN1, ZNHIT6, AC100786.2, DND1, EIF3I, ZC3H15, TMEM14A, PON2,
MLPH, CADPS2, PSMB8, RASGRP1, DCT, CLDN10, CLIP1, TMEM260, DNAJA1, RIPOR1, ENOSF1, SLC27A6, NEMP1, PBX3, PPP2R3A, RRM2, LSM4, RPS11, RAD50, CSE1L, SF3B5, TFB2M, EIF4A3, INPP1, H2AZ1,
ATG12, MSH2, COL6A1, BUB3, DKK1, EPS15L1, PSMB4, PLAG1, TIMM23, ASNSD1, HSPA5, HTATIP2, TRO, LMCD1, GTF2B, ESF1, GTPBP4, SERINC1, UQCRC1, SNX2, HSPD1, SKAP2, LAP3, PDIA3, PBK,
LTBP2, MTUS1, MRPL42, DLEU2L, SAYSD1, SRGN, VRK1, BUD31, PLAUR, PMAIP1, SNAPC1, DYNC1LI1, ACAT1, CMC2, CSNK1A1, SCRN1, NUP205, MTX2, PSMD12, FBXO5, RXYLT1, RDX, RORA, TENT5A, MAGED2,
DDX1, BTG1, AL359758.1, EPAS1, MELK, PRDX6, ZEB2, ERGIC2, NUDT21, TIPIN, SRPRB, DTL, CDK1, KPNB1, TTF1, BRCA1, NUP88, SLC6A13, EXOSC9, TBCB, BBS9, ZFAND3, NUDT6, SEC11A, RIN3,
CD47, PLXNC1, TRPS1, PK4P, ZBTB35, COL9A2, ATP6V1D, ZKSCAN7, AP001208.2, BAZ1A, MCTS1, UBE2K, AC019178.1, ERLIN1, CDH10, PCLAF, HIKESHI, HSD11B1, CALM1, DNAJC9, KIAA1549L, MBP, HIRA, CRYM, MAD2L1,
IPO7, ARMC1, ZNHIT3, SLC2A3, ATXN3, LIAS, DEGS1, THBS1, TBC1D15, MAGOH, C1QBP, CALB2, NDC80, OR1D2, LAMP1, RAD51C, SYNJ1, RPS10, RPP40, PDE3B, THY1, HNRNPU, AC016732.2, FRZB, TRIP13,
EDNRB, PRRG4, MLANA, CAPZA2, TRAK1, STON1, EIF5, APOBEC3B, AC009948.7, HSP90AA1, DLGAP4, SNORA69, ATP5F1B, RP11-67F24.1, TFRC, DHFR, MARCKSL1, MACIR, PSMB1, PDGFD, GNAI3, FOXN3, HLA-A, PPA1, ASPM,
ASPN, FZD7, AC012651.1, GSPT1, PAICS, VAT1, YWHAB, UGP2, PANK4, RP11-568G11.3, AURKA, BARD1, KDM6B, ARL6IP5, NCAPG, LZTS1, NEFL, MORC4, ALDH1A2, RNF13, EFS, LEPROTL1, UFSP2, BRD2, KRR1,
DSG1, TOP2A, SMARCD2, PSMC2, HSPA9, SHANK2, AMIGO2, LEPROT, PRUNE1, HMMR, SYNCRIP, BUB1B, MCAM, ANXA4, CPE, PBX2, SIN3B, LSM3, STAR, HPRT1, ATIC, ZNF24, ARL4C, TUSC3, AL031726.2,
KARS1, CNOT7, IMPA2, MIF, RNF141, MTPAP, DOCK10, ZNF236, CCNB1, RRM1, CTSC, PDGFB, SULF1, LAMB4, MRPS15, GTF3A, PWP1, PXDN, ABCB7, CKS1B, RAB5IF, SRSF5, HSPA4, GSTM5, CKS2,
EDNRA, PTS, LYRM4, RFC2, ETFA, ENTREP1, EGR1, RP3-370M22.6, MRPS14, CAMK2N1, NUP37, FABP7, ACTR3, TTK, SRSF2, PCM1, TAF9, UBXN4, PRPF19, NME1-NME2, LY6D, KDM5A, TYMS, SRSF11, MRPL39,
FXYD6, GGH, MALT1, UBE2G2, EMP1, SEPHS1, ZDHHC6, NMRK1, ACP1, LAMTOR5, RECQL, NUDT1, SRP72, CDC123, MBD4, GINS2, RAB11A, SIDT2, PRC1, PSMB9, EED, ARL1, COPB1, PUM3, SNORA70,
TNFRSF21, BTN3A3, AKAP12, HEY1, RP11-395L14.17, KIF11, BTN3A2, MRFAP1L1, USO1, PPIG, AL356057.2, CCT2, STAT2, PTPN2, LHX2, VAMP1, ATP8A1, TGFBI, UBL5, CD24P4, C21orf91, UMPS, TIMM17A, RIOK2, ATP5MG,
HEBP1, SOBP, MAST4, TBC1D9B, UBE2D3, APBA3, FRG1, RAD51AP1, FOXF2, GAS2, CEP76, CFAP298, DR1, PRPF40A, ASF1A, CRKL
